Organism: Candida dubliniensis CD36
Source: Gene Ontology annotations
Aspect: biological process
Evidence codes: IEA electronic annotation

Genes annotated directly: acts upstream of or within, IEA (8):
- ALG11 (alpha-1,2-mannosyltransferase)
- ALG5 (dolichyl-phosphate beta-glucosyltransferase)
- ALG6 (dolichyl-P-Glc:Man(9)GlcNAc(2)-PP-dolichol alpha-1,3-glucosyltransferase)
- ALG7 (UDP-N-acetylglucosamine--dolichyl-phosphate N-acetylglucosaminephosphotransferase)
- CD36_29610 (glycolipid translocation protein)
- CD36_64690 (dolichyl-P-Man:Man(5)GlcNAc(2)-PP-dolichol alpha-1,3-mannosyltransferase)
- DIE2 (dolichyl-P-Glc:Glc(2)Man(9)GlcNAc(2)-PP-dolichol alpha-1,2- glucosyltransferase)
- OCH1 (Och1p)

GO term: dolichol-linked oligosaccharide biosynthetic process
The chemical reactions and pathways resulting in the formation of dolichol-linked oligosaccharide, usually by a stepwise addition of glycosyl chains to endoplasmic reticulum membrane-bound dolichol-P.
Identifier: GO:0006488
Synonyms: dolichol-linked oligosaccharide anabolism; dolichol-linked oligosaccharide biosynthesis; dolichol-linked oligosaccharide formation; dolichol-linked oligosaccharide synthesis; N-linked glycan precursor biosynthesis; N-linked glycan precursor biosynthetic process
Parent terms: is a carbohydrate derivative biosynthetic process; part of protein N-linked glycosylation
